Set: sensory perception of sour taste
Species: Homo sapiens
Database: Harmonizome dataset GO Biological Process Annotations 2025
Description: The series of events required to receive a sour taste stimulus, convert it to a molecular signal, and recognize and characterize the signal. This is a neurological process. (Gene Ontology, GO_0050915)
Link: http://amigo.geneontology.org/amigo/term/GO:0050915
Set type: biological process
Association: gene-biological process associations from curated gene annotations
Measurement: association by literature curation

Genes (9):
- ASIC1 (acid sensing ion channel subunit 1)
- PKD2L1 (polycystin 2 like 1, transient receptor potential cation channel)
- SCNN1G (sodium channel epithelial 1 subunit gamma)
- SCNN1B (sodium channel epithelial 1 subunit beta)
- ASIC2 (acid sensing ion channel subunit 2)
- PKD1L3 (polycystin 1 like 3, transient receptor potential channel interacting)
- ASIC3 (acid sensing ion channel subunit 3)
- SCNN1A (sodium channel epithelial 1 subunit alpha)
- SCNN1D (sodium channel epithelial 1 subunit delta)
